Disease: follicular lymphoma
Species: Drosophila melanogaster
Database: Alliance of Genome Resources disease annotations
Description: A B-cell lymphoma that is characterized as an indolent non-Hodgkin's lymphoma and has material basis in follicle center B-cells (centrocytes and centroblasts).
Identifier: DOID:0050873
Synonyms: BCL2 apoptosis regulator; Brill Symmers disease; Follicular Large Cell Lymphoma; follicular large-cell lymphomas; Follicular Lymphomas; Follicular Mixed Cell Lymphoma
Parent terms: is a B-cell lymphoma
Evidence codes: IEA electronic annotation

Associated genes (4):
- CG5969 (uncharacterized protein): implicated via orthology, IEA based on VMA21 (Sce)
- Kdsr (3-ketodihydrosphingosine reductase): implicated via orthology, IEA based on KDSR (Hsa)
- Vha55 (Vacuolar H[+]-ATPase 55kD subunit): implicated via orthology, IEA based on VMA2 (Sce)
- RagC-D (Ras-related GTP binding C/D): implicated via orthology, IEA based on GTR2 (Sce)
